# histone acetyltransferase binding

Organism: Homo sapiens
Source: Harmonizome dataset GO Molecular Function Annotations 2025
Set type: molecular function
Association: gene-molecular function associations from curated gene annotations
Measurement: association by literature curation

Interacting selectively and non-covalently with the enzyme histone acetyltransferase. (Gene Ontology, GO_0035035)

Genes (18):
- BCAS3 (BCAS3 microtubule associated cell migration factor)
- CITED2 (Cbp/p300 interacting transactivator with ED-rich tail 2)
- ECD (ecdysoneless cell cycle regulator)
- EGR1 (early growth response 1)
- EID1 (EP300 interacting inhibitor of differentiation 1)
- FOXP3 (forkhead box P3)
- GLI3 (GLI family zinc finger 3)
- KANSL1 (KAT8 regulatory NSL complex subunit 1)
- KANSL1L (KAT8 regulatory NSL complex subunit 1 like)
- MEF2A (myocyte enhancer factor 2A)
- PAX6 (paired box 6)
- PCNA (proliferating cell nuclear antigen)
- SIRT2 (sirtuin 2)
- STAT1 (signal transducer and activator of transcription 1)
- TAF7 (TATA-box binding protein associated factor 7)
- TRIM68 (tripartite motif containing 68)
- TRIP4 (thyroid hormone receptor interactor 4)
- ZBTB7A (zinc finger and BTB domain containing 7A)

Link: http://amigo.geneontology.org/amigo/term/GO:0035035
